microRNA set: Col3a1
Species: Rattus norvegicus
Database: miEAA, miRTarBase mature

microRNAs (1):
rno-miR-29b-3p
